PMC5550886-cddis2017345x5.xlsx-Myc Bound Down 48Hrs-Gene Symbol
Homo sapiens, Enrichr library Rummagene signatures

Study: PMC5550886
Set type: gene sets mined from supplementary tables of open-access papers
Resource: https://rummagene.com/

Labelled down (1158):
AATF, ABCA3, ABCB1, ABCC1, ABCC2, ABCC4, ABCC5, ABCF2, ABCF2-H2BK1, ABCG2, ABHD6, ACSL1, ACTBL2, ACTN2, ACTR5, ADAMTS17, ADAMTS8, ADARB1, ADAT2, ADCY8, ADCYAP1R1, ADGRA3, ADGRB1, ADGRE1, ADM,
ADPRH, ADRA2C, ADRB2, AFAP1L1, AGPAT5, AHI1, AK4, AK4P3, AKAP1, ALDH1A3, ALG1, ALG1L2, ALKBH2, ALOX12B, ALOXE3, ALPK3, ALS2CL, AMER1, ANKEF1, ANKH, ANKRD13B, ANKRD2, ANKRD27, ANKRD34B, ANKRD37,
ANKRD39, ANKS6, AP1S3, APLN, ARC, ARFGEF3, ARHGAP20, ARHGAP22, ARHGAP44, ARHGAP6, ARHGDIB, ARHGEF16, ARID3B, ARID5A, ARL14, ARMC3, ARMC6, ARRB1, ARRB2, ARRDC2, ASB13, ASB9, ASIC2, ASPNAT, ATAD3A,
ATAD3B, ATAD3C, ATF3, ATP10D, ATP1A3, ATP4A, ATP6V1B1, ATP6V1C2, ATP6V1E2, ATXN7L2, AUNIP, AVPI1, AXIN1, B3GALNT1, B4GALT7, BAG1, BATF3, BCCIP, BCL2A1, BCS1L, BDH1, BDKRB1, BEND3, BHLHA15, BIK,
BLMH, BMP2, BMP6, BNIP3, BOC, BOP1, BRF1, BRI3BP, BRINP2, BYSL, BZW2, CA12, CA13, CA2, CA8, CACNB4, CAD, CALHM2, CALML4, CAMKK2, CAMKMT, CAMKV, CAPN15, CARMIL2, CARNMT1,
CASKIN1, CASQ1, CATSPERQ, CAVIN2, CCDC136, CCDC138, CCDC148, CCDC181, CCDC3, CCDC59, CCDC78, CCDC85C, CCDC86, CCL18, CCL3, CCL3L1, CCL3L3, CCNO, CD177, CD1D, CD247, CD3D, CD55, CD83, CDC123,
CDC42EP2, CDH22, CDIN1, CDKL1, CDO1, CDX2, CEACAM1, CEACAM5, CEACAM6, CEACAM7, CEBPD, CENPP, CENPT, CENPV, CERS1, CFAP157, CFAP263, CFAP45, CFAP58, CFAP97, CGREF1, CHAC2, CHCHD4, CHCHD6, CHCHD7,
CHEK2, CHPT1, CHRNA9, CHST4, CINP, CIPC, CISH, CITED1, CLCN2, CLDN1, CLMN, CLPB, CLPP, CLUH, CNKSR2, CNNM3, CNTN3, CNTNAP1, COA7, COL13A1, COL17A1, COL19A1, COLGALT2, COQ10A, COQ8A,
COX10, CPLX1, CR2, CRACR2A, CRYBG2, CSPG5, CSRP3, CT45A1, CT45A10, CT45A2, CT45A3, CT45A5, CT45A6, CT45A7, CT45A8, CT45A9, CTH, CTRL, CTU1, CTU2, CUBN, CUL1, CUTC, CXCR6, CYB5D1,
CYP19A1, CYP1A1, CYP24A1, CYP2U1, CYP7B1, CYTH4, DACH2, DCAF12L1, DCAF12L2, DCAF4, DCAF4L1, DCAF4L2, DCC, DCLK3, DCTPP1, DCUN1D5, DDAH1, DDI2, DDIT3, DDN, DDX10, DDX28, DDX31, DDX51, DDX55,
DEPDC7, DESI1, DFFB, DGAT2, DGKE, DHCR7, DHODH, DHRS13, DHX33, DHX34, DHX37, DIAPH2, DIMT1, DIRAS2, DKK1, DKK2, DLAT, DLGAP1, DLL3, DMRT1, DNAAF2, DNAAF3, DNAH17, DNAH3, DNAJA3,
DNAJC2, DNAJC6, DNPEP, DOC2A, DOCK9, DPF3, DPH1, DRG2, DTWD1, DTX4, DUS2, DUS3L, DUSP2, DUSP9, DYNC2H1, EBF3, EBNA1BP2, ECE2, ECHDC3, ECM2, EDNRA, EEF1E1, EEF2K, EEF2KMT, EFNA5,
EGLN3, EIF1AX, EIF1AY, EIF3J, ELOA, ELOF1, ELOVL6, ELP2, ENAM, ENKD1, ENTPD1, ENTR1, EPB41L4B, EPCAM, EPHA8, ERBB4, ERC2, EREG, ERG, ERICH1, ESPNL, ESRRA, ESRRB, ETV4, EXOSC4,
EXOSC5, EXOSC7, EXPH5, F12, FABP5, FABP5P3, FAM107B, FAM117B, FAM124A, FAM184A, FAM185A, FAM216A, FAM234B, FAM241A, FAM53B, FAM81A, FAM86B1, FAM86B2, FARSA, FASTKD3, FASTKD4, FBXL22, FBXO31, FBXO41, FBXO45,
FBXW9, FCRLB, FEM1A, FERMT1, FEZ1, FGF21, FHIP1A, FKBP5, FLVCR1, FNDC8, FOXA3, FRAT2, FRMD3, FTCD, FUT1, FXN, FYCO1, FZD4, FZD5, FZD8, G0S2, GABRA2, GABRA5, GABRB2, GALNT14,
GALNT18, GAP43, GAPDHS, GAR1, GAREM2, GARNL3, GCAT, GCDH, GCFC2, GCH1, GDF15, GEMIN4, GEMIN5, GEMIN7, GFM1, GFOD1, GJB3, GLOD4, GLRX2, GLT1D1, GMDS, GNB1L, GNPDA1, GNPNAT1, GPATCH4,
GPD1L, GPR12, GPR156, GPR157, GPR27, GPR3, GPR37, GPR45, GPR63, GPR85, GPRC5B, GRB14, GRIA4, GRIP2, GRPEL1, GRWD1, GSG1, GTPBP3, GTPBP4, GUCA1B, GYG1, H2BC1, HAGHL, HCCS, HDHD5,
HEATR1, HES7, HIP1R, HK2, HKDC1, HLF, HMGCS1, HOMER1, HOXA3, HOXC8, HPCAL1, HPCAL4, HRG, HRNR, HSPA12A, HSPA12B, HSPB3, HSPBAP1, HTR3A, HYAL3, ICOSLG, IDH3A, IFRD2, IFT57, IGDCC3,
IGHMBP2, IGSF9, IL12A, IL17D, IL18R1, IL24, IL34, IL6R, IMMP2L, IMP4, IMPDH1, INHBE, INO80C, INPP5D, INSC, IPPK, IRF8, IRX6, ISCA1, ISG20, ISM2, ITGAM, ITPR1, ITPRIPL2, IVL,
JAKMIP1, JMY, JPH1, KAT2A, KATNB1, KATNBL1, KAZN, KBTBD11, KBTBD7, KBTBD8, KCNA3, KCNA4, KCNAB2, KCNC1, KCNC3, KCNC4, KCNF1, KCNG3, KCNK2, KCNK3, KCNK5, KCNQ2, KCNQ3, KCNQ5, KCNT1,
KCNV1, KCTD12, KCTD8, KDM2B, KHK, KIF1A, KIF9, KLF15, KLF16, KLHL18, KLHL21, KLHL31, KLHL8, KRI1, KRT33A, L3HYPDH, LAD1, LAMC3, LARP4, LCT, LDB2, LDLRAD3, LETM1, LGI2, LHFPL3,
LIN28B, LINGO1, LINGO2, LONP1, LPIN2, LPL, LPO, LRFN1, LRRC38, LRRC8D, LRRC8E, LRRK1, LRRN4, LSM10, LSMEM2, LTBR, LY6K, LYAR, LYN, LYSMD2, MACIR, MACROD1, MAK16, MANEAL, MAOA,
MAP2K3, MAP3K5, MAP6D1, MARCO, MARS2, MATK, MBLAC2, MCAT, MCIDAS, MCOLN2, MCRIP2, MDN1, MEN1, METTL8, MIPEP, MIX23, MLC1, MLF1, MLKL, MLLT1, MMP17, MOB3B, MOB3C, MOK, MON1A,
MPI, MPP3, MPV17L2, MRAS, MRM1, MRM3, MRPL2, MRPL34, MRPL4, MRPS12, MRPS17, MRPS2, MRPS25, MRPS26, MRPS6, MRRF, MRTO4, MSTO1, MSX1, MTARC1, MTFMT, MTFR1, MTIF2, MTLN, MTRR,
MTSS1, MTSS2, MYBBP1A, MYH15, MYO1E, MYO1G, MYO7B, MYPN, MYRIP, N4BP3, NAA25, NAF1, NALF2, NAMPT, NANS, NAT10, NBEAL2, NCBP2AS2, NCDN, NCLN, NDUFAF2, NDUFAF4, NECTIN4, NELFA, NELL2,
NETO1, NEURL1, NEURL4, NFKB2, NIP7, NIPAL4, NKD2, NKX2-5, NLE1, NLRC5, NOAZFP, NOB1, NOC3L, NOC4L, NOL6, NOL8, NOLC1, NOM1, NOP14, NOP16, NOP2, NOPCHAP1, NOS2, NOS3, NOXO1,
NPPB, NR0B1, NR1D1, NR1I2, NR1I3, NR5A2, NSMF, NSUN5, NSUN5P2, NT5C3A, NT5M, NTHL1, NTRK2, NUDCD1, NUDT19, NUFIP1, NUP62CL, NXT1, OLIG2, OLR1, OPRL1, OSBPL6, OTUD6B, OXCT1, OXNAD1,
OXSM, P2RX5, P2RY1, PACRGL, PALB2, PALD1, PAQR5, PAQR7, PAX9, PCDH8, PCID2, PCOLCE2, PCSK6, PDCD11, PDCD2, PDCD2L, PDE1B, PDE3B, PDE4D, PDGFD, PDIA5, PDK1, PDP2, PDSS1, PDXP,
PDZRN3, PEG3, PEX11A, PEX5, PFAS, PGAP4, PHKA1, PHLDA2, PHLPP1, PICK1, PIGL, PINX1, PISD, PITPNC1, PITX1, PKP3, PLA2G12A, PLA2G4A, PLAAT1, PLB1, PLCL2, PLEKHA1, PLEKHB2, PLEKHG4, PLK3,
PLPP7, PLS1, PM20D2, PMPCA, PNO1, PNP, PNPLA7, PNPT1, PODXL2, POLG2, POLR1B, POLR1C, POLR1F, POLR1G, POLR2H, POLR3G, POLR3K, POLRMT, PPAN, PPAN-P2RY11, PPARG, PPARGC1B, PPAT, PPFIA2, PPID,
PPIF, PPL, PPM1J, PPP1R14C, PPP1R16B, PPP1R1C, PRADC1, PRELID3A, PREX2, PRICKLE3, PRKAR2B, PRMT5, PROSER2, PRPF19, PRPF4, PRR5, PRRT4, PRRX1, PRRX2, PRTG, PRUNE2, PSD4, PSG1, PSG3, PSG4,
PSG6, PSG7, PSG8, PSG9, PSMB10, PSMG1, PSMG4, PTCD2, PTCD3, PTDSS1, PTDSS2, PTGDR2, PTGS1, PTPN22, PTPRR, PTPRU, PTRH2, PTX3, PUM3, PUS1, PUS7, PVR, PWP1, PWP2, PWWP2B,
PXK, PYGL, QDPR, QRFPR, QSOX2, RAB20, RAB38, RAB39B, RAB3A, RAB3IL1, RAP1GAP2, RAPGEF5, RASD2, RASGRP2, RASL10B, RASL11A, RBFOX3, RBM18, RBM28, RDH13, RELB, RELL2, RELT, REXO4, RFESD,
RGS14, RGS16, RGS2, RGS20, RGS7, RGS9, RGS9BP, RHBDF2, RHOF, RHOV, RHPN2, RHPN2P1, RIMS4, RIN1, RINL, RIOK1, RIOX2, RIPPLY2, RITA1, RNASEH1, RNF126, RNF149, ROR2, ROS1, RP9,
RPF2, RPIA, RPP38, RPP40, RPRML, RPTOR, RPUSD1, RPUSD2, RPUSD4, RRAD, RRP1, RRP12, RRP15, RRP1B, RRP8, RRP9, RSPO4, RTN4RL1, RUVBL1, RXYLT1, RYR2, SACK1B, SACK1G, SAMD5, SCARB1,
SCARF2, SCEL, SCIN, SCN4A, SCO1, SCO2, SCRT1, SDHAF1, SDHAF3, SEMA3G, SEMA5A, SERINC5, SERPINB7, SESN2, SETD6, SFRP1, SFXN4, SGTA, SH2B2, SH3BGRL2, SH3GL3, SH3RF3, SHANK3, SHQ1, SHROOM1,
SIK1, SINHCAF, SIX2, SLA, SLC16A1, SLC16A10, SLC16A6, SLC16A7, SLC19A1, SLC19A2, SLC1A6, SLC24A4, SLC25A15, SLC25A19, SLC25A22, SLC25A32, SLC25A33, SLC25A4, SLC27A2, SLC27A4, SLC27A5, SLC29A1, SLC29A2, SLC29A3, SLC30A3,
SLC35C1, SLC35E4, SLC35G1, SLC38A4, SLC39A4, SLC39A6, SLC43A2, SLC43A3, SLC46A1, SLC47A1, SLC47A2, SLC5A10, SLC5A4, SLC5A6, SLC6A11, SLC6A15, SLC6A8, SLC7A2, SLC7A6, SLC8A1, SLC9B2, SLCO4A1, SLCO5A1, SLITRK4, SLX9,
SMN1, SMN2, SMPD2, SNAPC4, SNCB, SOAT2, SORD, SOWAHC, SPACDR, SPATA13, SPHK1, SPNS2, SPOUT1, SPR, SPTBN2, SPX, SRPRB, SSUH2, ST3GAL4, ST6GALNAC2, STARD9, STBD1, STC2, STEAP1, STEAP1B,
STK10, STK26, STK31, STOM, STX1A, STYX, SUGCT, SUPV3L1, SURF2, SYBU, SYNGR2, SYPL2, SYT12, SYT13, SYT16, SYT7, SYTL3, TAF4B, TAL1, TARBP1, TARS3, TATDN2, TBC1D14, TBC1D24, TBC1D30,
TBC1D4, TBC1D8, TCEA3, TCF15, TCOF1, TEAD4, TEDC2, TERT, TEX19, TEX2, TFAP4, TFB2M, TFEC, TFR2, TFRC, TGM4, THEM4, THOP1, THSD1, THSD4, THSD7B, TICAM1, TIGD4, TIMCC, TIMM21,
TIMM44, TIMM8A, TIPIN, TLCD3A, TLL2, TMEM158, TMEM161A, TMEM177, TMEM184A, TMEM201, TMEM243, TMEM33, TMEM38A, TMEM38B, TMEM51, TMEM52, TMEM63C, TMEM64, TMEM70, TNF, TNFRSF8, TOMM40L, TOP1MT, TPD52, TPD52L1,
TRABD, TRAF1, TRAF3, TRIAP1, TRIB1, TRIB3, TRIM14, TRIM35, TRIM36, TRIM47, TRIM54, TRIM58, TRIM9, TRIT1, TRMT44, TRMT6, TRMT61A, TRMU, TRNT1, TRPA1, TRPV2, TSEN2, TSEN54, TSHR, TSPAN33,
TSPAN4, TSPAN7, TSPO, TSR1, TTC27, TTLL12, TTLL4, TTYH2, TUB, TUBAL3, TUBGCP4, TUNAR, TWIST2, TXLNG, TXNIP, TYSND1, TYW1, TYW1B, UAP1, UBALD1, UBE3D, UBIAD1, UCK2, UGT8, ULBP1,
ULBP2, ULBP3, UMPS, UQCC1, UQCC6, URB1, URB2, USP36, UTP15, UTP20, UTP3, UTP4, VAV1, VEGFA, VPS13A, WDCP, WDR12, WDR3, WDR35, WDR36, WDR4, WDR74, WNK2, WNT10B, WNT7A,
WSCD1, WT1, WWC1, XIRP1, XIRP2, XK, XPO5, XPO6, YARS2, YDJC, YRDC, ZC3H12C, ZC3H8, ZDHHC23, ZDHHC9, ZFP82, ZFYVE27, ZMPSTE24, ZMYND19, ZNF239, ZNF296, ZNF324, ZNF324B, ZNF512B, ZNF566,
ZNF582, ZNF583, ZNF593, ZNF598, ZNF692, ZNF704, ZNHIT6, ZPR1
